Gene list: NCOR-ASSOCIATED TRANSCRIPTIONAL REGULATION (NATR)
Species: Homo sapiens
Database: Enrichr library CM4AI U2OS Protein Localization Assemblies
Set type: subunits of a protein complex or assembly
Resource: https://cm4ai.org/

Genes (28):
ANK3 ARHGEF40 CCDC106 DAPK3 DTX3L FOXJ2 GLI2 GPS2 GTF2IRD1 HDAC3 JADE1 KANSL1L KAT2B MLH3 MRTFA NCOR1 NCOR2 NRIP1 PCIF1 PKN1 PRR12 QSER1 SLF2 STK38 TBL1X
TBL1XR1 TRIM24 USP3
